# Muscular Dystrophy, Animal

Organism: Mus musculus
Source: Rat Genome Database disease ontology annotations
Evidence codes: IMP mutant phenotype; ISO sequence orthology

MUSCULAR DYSTROPHY that occurs in VERTEBRATE animals.

Genes annotated directly (4):
- Fkrp (fukutin related protein): IMP PMID:20675713; IMP PMID:21224063
- Mtor (mechanistic target of rapamycin kinase): IMP PMID:20008564
- Dmd (dystrophin, muscular dystrophy): ISO from CTD PMID:22795790
- Ppargc1a (peroxisome proliferative activated receptor, gamma, coactivator 1 alpha): ISO from CTD PMID:22795790

Identifier: DOID:9000887
Synonyms: Animal Muscular Dystrophies
Parent terms: is a Animal Diseases; is a muscular dystrophy
